Relations of Homo sapiens F3 in curated interaction databases, through Pathway Commons

F3 interacts with A4GNT (BioGRID) [PMID 33961781]; CFTR (IntAct) [PMID 29924966]; CLEC4A (BioGRID) [PMID 33961781]; CLRN1 (BIND) [PMID 9480775]; DAD1 (IntAct/BioGRID) [PMID 26186194, 28514442]; ELAVL1 (BioGRID) [PMID 19322201]; F10 (HPRD) [PMID 8702971]; F2RL1 (IntAct/DIP) [PMID 16959886]; F7 (BIND/IntAct/DIP/BioGRID/HPRD) [PMID 8598903, 8940045, 9414278, 9925787, 12787023, 12954057 and 3 more]; FANCB (HPRD) [PMID 11601848]; FCRL2 (BioGRID) [PMID 33961781]; FLNA (BioGRID/HPRD) [PMID 9490735]; HLA-C (BioGRID) [PMID 33961781]; HPCAL4 (IntAct/BioGRID) [PMID 32296183]; MDM2 (BioGRID) [PMID 27599717]; MICA (BioGRID) [PMID 33961781]; NCR1 (BioGRID) [PMID 33961781]; P2RX2 (BioGRID) [PMID 33961781]; P4HB (IntAct/DIP) [PMID 16959886]; PLG (BioGRID/HPRD) [PMID 9490681]; PTPA (BioGRID) [PMID 27599717]; RAB13 (BioGRID) [PMID 26186194]; SCN3B (BioGRID) [PMID 33961781]; STUB1 (BioGRID) [PMID 29167396]; STX12 (BioGRID) [PMID 26186194].
F3 interacts with TFPI (HPRD) [PMID 12787023]; TM9SF4 (IntAct/BioGRID) [PMID 26186194, 28514442, 33961781]; TNFSF8 (BioGRID) [PMID 33961781]; TRIM67 (BioGRID) [PMID 36215168]; VSIG4 (BioGRID) [PMID 33961781].
F3 is in a complex with F10 (CORUM) [PMID 7662667, 12787023]; F7 (CORUM) [PMID 7662667, 12787023]; TFPI (CORUM) [PMID 7662667, 12787023].